rasgrf2
Homo sapiens, Harmonizome dataset GeneRIF Biological Term Annotations

Ras protein-specific guanine nucleotide-releasing factor 2. RAS GTPases cycle between an inactive GDP-bound state and an active GTP-bound state. This gene encodes a calcium-regulated nucleotide exchange factor activating both RAS and RAS-related protein, RAC1, through the exchange of bound GDP for GTP, thereby, coordinating the signaling of distinct mitogen-activated protein kinase pathways. [provided by RefSeq, Oct 2011] (NCBI Entrez Gene Database, 5924)

Set type: biological term
Association: gene-biological term associations from literature-supported statements describing functions of genes
Measurement: association by literature curation

Genes (7):
- CRTAM (cytotoxic and regulatory T cell molecule)
- ARRB1 (arrestin beta 1)
- SDK1 (sidekick cell adhesion molecule 1)
- RASGRF2 (Ras protein specific guanine nucleotide releasing factor 2)
- AKT1 (AKT serine/threonine kinase 1)
- RRAS2 (RAS related 2)
- VAV1 (vav guanine nucleotide exchange factor 1)
